Gene group: DEAD-box helicases (DDX)
Species: Homo sapiens
Database: HGNC gene groups
Description: DEAD box proteins are involved in an assortment of metabolic processes that typically involve RNAs, but in some cases also other nucleic acids. They are highly conserved in nine motifs and can be found in both prokaryotes and eukaryotes, but not all. Many organisms, including humans, contain DEAD-box helicases, which are involved in RNA metabolism. References: PMID:21509200, PMID:12782131.
Identifier: HGNC group 499
Parent terms: subgroup of DexD/H helicases (DEXD)

Members (41):
- DDX1 (DEAD-box helicase 1)
- DDX10 (DEAD-box helicase 10)
- DDX11 (DEAD/H-box helicase 11)
- DDX12P (DEAD/H-box helicase 12, pseudogene)
- DDX17 (DEAD-box helicase 17)
- DDX18 (DEAD-box helicase 18)
- DDX19A (DEAD-box helicase 19A)
- DDX19B (DEAD-box helicase 19B)
- DDX20 (DEAD-box helicase 20)
- DDX21 (DExD-box helicase 21)
- DDX23 (DEAD-box helicase 23)
- DDX24 (DEAD-box helicase 24)
- DDX25 (DEAD-box helicase 25)
- DDX27 (DEAD-box helicase 27)
- DDX28 (DEAD-box helicase 28)
- DDX31 (DEAD-box helicase 31)
- DDX39A (DExD-box helicase 39A)
- DDX39B (DExD-box helicase 39B)
- DDX3X (DEAD-box helicase 3 X-linked)
- DDX3Y (DEAD-box helicase 3 Y-linked)
- DDX4 (DEAD-box helicase 4)
- DDX41 (DEAD-box helicase 41)
- DDX42 (DEAD-box helicase 42)
- DDX43 (DEAD-box helicase 43)
- DDX46 (DEAD-box helicase 46)
- DDX47 (DEAD-box helicase 47)
- DDX49 (DEAD-box helicase 49)
- DDX5 (DEAD-box helicase 5)
- DDX50 (DExD-box helicase 50)
- DDX51 (DEAD-box helicase 51)
- DDX52 (DExD-box helicase 52)
- DDX53 (DEAD-box helicase 53)
- DDX54 (DEAD-box helicase 54)
- DDX55 (DEAD-box helicase 55)
- DDX56 (DEAD-box helicase 56)
- DDX59 (DEAD-box helicase 59)
- DDX6 (DEAD-box helicase 6)
- EIF4A1 (eukaryotic translation initiation factor 4A1)
- EIF4A2 (eukaryotic translation initiation factor 4A2)
- EIF4A3 (eukaryotic translation initiation factor 4A3)
- RIGI (RNA sensor RIG-I)
